# behavioral response to ethanol

Organism: Homo sapiens
Source: Harmonizome dataset GO Biological Process Annotations 2015
Set type: biological process

Any process that results in a change in the behavior of an organism as a result of an ethanol stimulus. (Gene Ontology, GO_0048149)

Genes (9):
- CRHBP (corticotropin releasing hormone binding protein)
- CRHR1 (corticotropin releasing hormone receptor 1)
- DBH (dopamine beta-hydroxylase)
- DRD2 (dopamine receptor D2)
- DRD4 (dopamine receptor D4)
- EPS8 (EGFR pathway substrate 8, signaling adaptor)
- OPRM1 (opioid receptor mu 1)
- UNC79 (unc-79 subunit of NALCN channel complex)
- USP46 (ubiquitin specific peptidase 46)

Link: http://amigo.geneontology.org/amigo/term/GO:0048149
